Organism: Homo sapiens
Source: Harmonizome dataset GO Biological Process Annotations
Set type: biological process
Association: gene-biological process associations from curated gene annotations
Measurement: association by literature curation

Genes (15):
ACP5 ARRB2 C1QBP CMKLR1 IL10 IRAK3 JAK3 LILRB1 MEFV NFKB1 NOD2 THBS1 TIGIT TLR2 TNFRSF9

Gene list: negative regulation of interleukin-12 production
Any process that stops, prevents, or reduces the frequency, rate, or extent of interleukin-12 production. (Gene Ontology, GO_0032695)
Link: http://amigo.geneontology.org/amigo/term/GO:0032695
